microRNA set: AUACCAC
Species: Gallus gallus
Database: miEAA, miRBase Seed family mature

microRNAs (1):
gga-miR-1658-5p
